Organism: Drosophila melanogaster
Source: Gene Ontology annotations
Aspect: molecular function
Evidence codes: EXP inferred from experiment; IBA biological aspect of ancestor; IDA direct assay; IEA electronic annotation

Genes annotated directly (1):
- Nmnat: enables, IDA PMID:17132048; IDA PMID:19403820; EXP PMID:26616331; IDA PMID:36476387; 2 more

GO term: nicotinamide-nucleotide adenylyltransferase activity
Catalysis of the reaction: beta-nicotinamide D-ribonucleotide + ATP + H+ = diphosphate + NAD+.
Identifier: GO:0000309
Synonyms: ATP:nicotinamide-nucleotide adenylyltransferase activity
Parent terms: is a adenylyltransferase activity
